GO term: positive regulation of mitotic sister chromatid separation
Species: Aspergillus nidulans FGSC A4
Database: Gene Ontology annotations
Description: Any process that activates or increases the frequency, rate or extent of mitotic sister chromatid separation.
Identifier: GO:1901970
Synonyms: activation of mitotic sister chromatid resolution; activation of sister chromatid separation during mitosis; positive regulation of mitotic sister chromatid resolution; positive regulation of sister chromatid separation during mitosis; up regulation of mitotic sister chromatid resolution; up regulation of mitotic sister chromatid separation
Parent terms: is a regulation of mitotic sister chromatid separation; is a positive regulation of chromosome separation
Regulates: positively regulates mitotic sister chromatid separation
Child terms with annotated genes: positive regulation of mitotic metaphase/anaphase transition (6); positive regulation of mitotic sister chromatid arm separation (1)
Aspect: biological process
Evidence codes: IEA electronic annotation

Genes annotated directly (3):
- ANIA_08002 (anaphase promoting complex subunit CDC16): involved in, IEA
- ANIA_08013 (anaphase promoting complex subunit CDC23): involved in, IEA
- ANIA_10088 (putative protein phosphatase PP1 regulatory subunit Sds22): involved in, IEA

Further genes annotated to more specific terms (4):
ANIA_04735, ANIA_05495, ANIA_05815, ANIA_10394
